Disease: progressive supranuclear palsy
Species: Caenorhabditis elegans
Database: Alliance of Genome Resources disease annotations
Description: A movement disease that is characterized by serious and progressive problems with control of gait and balance, along with complex eye movement and thinking problems. It involves gradual deterioration and death of specific volumes of the brain.
Identifier: DOID:678
Synonyms: Familial Progressive Supranuclear Palsy; Progressive Supranuclear Ophthalmoplegia; progressive supranuclear palsies; PSP; Richardson's Syndrome; Richardson Syndrome
Parent terms: is a movement disease; is a ophthalmoplegia; is a basal ganglia disease; is a tauopathy
Evidence codes: IEA electronic annotation

Associated genes (4):
- tdp-1 (Tar DNA-binding protein homolog 1): marker via orthology, IEA based on TARDBP (Hsa)
- sek-1 (Dual specificity mitogen-activated protein kinase kinase sek-1): implicated via orthology, IEA based on MAP2K6 (Hsa)
- sod-5 (Superoxide dismutase): marker via orthology, IEA based on SOD1 (Hsa)
- sod-1 (Superoxide dismutase): marker via orthology, IEA based on SOD1 (Hsa)
